organelle fusion (GO:0048284)
Caenorhabditis elegans, WormEnrichr library Coexpression Predicted GO Biological Process 2018

Set type: genes predicted for the term from their co-expression with genes already linked to it

Genes (200):
aak-1, aap-1, abcf-3, acl-11, agef-1, algn-8, alkb-8, ama-1, apc-1, apc-17, aspm-1, atl-1, atm-1, cand-1, cars-1, catp-6, catp-8, ced-5, ced-7, chc-1, clk-2, cmtr-1, cogc-1, cogc-3, coq-8,
cox-15, cpsf-1, cua-1, daf-2, dcr-1, ddb-1, depd-5, dhc-1, dis-3, disl-2, dna-2, dnc-1, dog-1, ears-1, eat-3, eel-1, egl-45, ego-1, ego-2, ehbp-1, elpc-1, F25G6.9, F26F2.7, F44E7.4, F46B6.6,
F46F11.1, F55F10.1, fbxl-3, fcd-2, fln-1, gcn-1, gcn-2, gex-3, gmps-1, golg-2, gop-1, gro-1, hbs-1, hecd-1, hgap-2, him-1, hmgr-1, hsp-90, htp-3, iars-1, iars-2, ints-1, ints-2, jmjd-1.2, K05C4.5,
K10C3.5, klp-19, lars-1, lars-2, let-363, let-765, letm-1, lin-13, lpd-3, M04F3.5, marc-6, mars-1, mel-28, met-2, mlst-8, mog-7, mre-11, msh-5, msh-6, mtk-1, mtm-1, mtr-4, mtrf-1L, mut-14, mut-7,
nath-10, nfi-1, nfx-1, nmy-2, nol-6, npp-10, npp-14, npp-15, npp-21, npp-3, npp-6, nrde-2, nsun-2, ocrl-1, pad-1, par-4, parg-1, pezo-1, phka-1, phkb-1, pifk-1A, pmr-1, pms-2, pole-1, polq-1,
ppgn-1, ppk-3, prg-1, prp-8, psme-4, puf-12, qns-1, R05D3.12, R06F6.8, rad-50, rbd-1, rde-1, rha-2, rin-1, rme-8, rod-1, rrf-2, rrf-3, rtel-1, sart-3, scc-3, sel-2, sin-3, sinh-1, skih-2,
smc-4, smg-1, smg-3, smgl-1, sqv-6, ssl-1, T05H10.1, T16G12.6, taf-2, tag-151, tars-1, tat-3, tbc-9, tbcd-1, tbck-1, teg-4, tftc-1, toe-1, top-3B, tpp-2, tra-2, trpp-8, trr-1, ttc-7, uba-1,
ubr-1, uso-1, vars-1, vep-1, vha-7, vps-11, vps-13D, vps-16, vps-18, vps-35, vps-51, vps-54, wrn-1, xpc-1, xpd-1, xpf-1, xpo-3, Y45F10D.7, Y48C3A.20, Y53C12B.1, Y54E10A.11, Y54E2A.4, znfx-1, zyg-8, zyg-9
